seasonal
Homo sapiens, Harmonizome dataset GeneRIF Biological Term Annotations

Set type: biological term
Association: gene-biological term associations from literature-supported statements describing functions of genes
Measurement: association by literature curation

Genes (45):
TRPV1 PLA2G2A BMAL1 PROS1 FECH CFD NFIA CTLA4 HLA-G MSTN IDO1 EGFR TFRC HRH2 ICAM1 BDNF ITK EDN1 ABCC9 NFKB1 PER2 CYP27B1 GPR50 CXCL8 SLC6A4
RNASE3 APOA4 HTR1A CRY2 OPN4 ERCC1 HTR2A SOST PER3 NR3C1 OGG1 HLA-DRB1 LEPQTL1 IL17RB HRH1 NPAS2 ADIPOQ SFTPD IL13 MTNR1B
